meiotic DNA double-strand break formation involved in reciprocal meiotic recombination
Homo sapiens, Gene Ontology annotations

The cell cycle process in which double-strand breaks are generated at defined hotspots throughout the genome during meiosis I resulting in meiotic recombination. Meiotic recombination is the cell cycle process in which double strand breaks are formed and repaired through a double Holliday junction intermediate.

Identifier: GO:0010780
Parent terms: is a meiotic DNA double-strand break formation; part of reciprocal meiotic recombination
Aspect: biological process
Evidence codes: ISS sequence or structural similarity

Genes annotated directly (1):
- ANKRD31 (ankyrin repeat domain 31): involved in, ISS
